Phenotype: Heterotaxy
Organism: Homo sapiens
Source: Human Phenotype Ontology gene annotations
An abnormality in which the internal thoraco-abdominal organs demonstrate abnormal arrangement across the left-right axis of the body.
Identifier: HP:0030853
Synonyms: Heterotaxia
Parent terms: is a Growth abnormality
Child terms with annotated genes: Abnormality of abdominal situs (25); Isomerism (10)

Genes with this phenotype in their diseases (3):
- CCDC39 (coiled-coil domain 39 molecular ruler complex subunit): primary ciliary dyskinesia 14 (OMIM:613807, 3/19)
- KDM3B (lysine demethylase 3B): Diets-Jongmans syndrome (OMIM:618846, 1/16)
- MMP21 (matrix metallopeptidase 21): heterotaxy, visceral, 7, autosomal (OMIM:616749)

Genes in whose patients this phenotype was looked for and not seen (2):
- CIROZ : visceral heterotaxy 14 (OMIM:621080, 0/8)
- NEK10 (NIMA related kinase 10): ciliary dyskinesia, primary, 44 (OMIM:618781, 0/9)

Further genes annotated to more specific terms (28):
- ACTG2 (actin gamma 2, smooth muscle)
- CCDC32 (coiled-coil domain containing 32)
- CFAP52 (cilia and flagella associated protein 52)
- CFAP53 (cilia and flagella associated protein 53)
- CFC1 (cryptic, EGF-CFC family member 1)
- CHD6 (chromodomain helicase DNA binding protein 6)
- CIROP (ciliated left-right organizer metallopeptidase)
- CIROZ (ciliated left-right organizer protein containing ZP-N domains)
- CLXN (calaxin)
- CPLX1 (complexin 1)
- CTBP1 (C-terminal binding protein 1)
- DAND5 (DAN domain BMP antagonist family member 5)
- DAW1 (dynein assembly factor with WD repeats 1)
- DNAAF5 (dynein axonemal assembly factor 5)
- DNAH9 (dynein axonemal heavy chain 9)
- FOXJ1 (forkhead box J1)
- GDF1 (growth differentiation factor 1)
- LETM1 (leucine zipper and EF-hand containing transmembrane protein 1)
- NELFA (negative elongation factor complex member A)
- NODAL (nodal growth differentiation factor)
- NSD2 (nuclear receptor binding SET domain protein 2)
- ODAD4 (outer dynein arm docking complex subunit 4)
- PIGG (phosphatidylinositol glycan anchor biosynthesis class G (EMM blood group))
- PKD1L1 (polycystin 1 like 1, transient receptor potential channel interacting)
- SMAD2 (SMAD family member 2)
- SOX17 (SRY-box transcription factor 17)
- TBX5 (T-box transcription factor 5)
- ZIC3 (Zic family zinc finger 3)
